Organism: Caenorhabditis elegans
Source: Gene Ontology annotations
Aspect: biological process
Evidence codes: IBA biological aspect of ancestor

Genes annotated directly (2):
- C04G6.4 (Protein TIC): involved in, IBA
- C48E7.6 (Chondroitin sulfate proteoglycan 4): involved in, IBA

GO term: epithelial structure maintenance
A tissue homeostatic process required for the maintenance of epithelial structure.
Identifier: GO:0010669
Parent terms: is a tissue homeostasis
